Organism: Caenorhabditis elegans
Source: Alliance of Genome Resources disease annotations
Evidence codes: IEA electronic annotation

Associated genes (6):
- cav-1 (Caveolin;Caveolin-1): implicated via orthology, IEA based on CAV3 (Hsa)
- myo-1 (Myosin-1): implicated via orthology, IEA based on MYH7 (Hsa)
- myo-2 (Myosin-2): implicated via orthology, IEA based on MYH7 (Hsa), Myh6 (Mmu)
- myo-3 (Myosin-3): implicated via orthology, IEA based on Myh6 (Mmu)
- myo-5 (MYOsin heavy chain structural genes): implicated via orthology, IEA based on MYH7 (Hsa), Myh6 (Mmu)
- unc-54 (Myosin-4): implicated via orthology, IEA based on MYH7 (Hsa), Myh6 (Mmu)

Disease: hypertrophic cardiomyopathy 1
A familial hypertrophic cardiomyopathy that has material basis in heterozygous mutation in the MYH7 gene on chromosome 14q12.
Identifier: DOID:0110307
Synonyms: ASH; asymmetric septal hypertrophy; cardiomyopathy, familial hypertrophic 1; CARDIOMYOPATHY, HYPERTROPHIC, MIDVENTRICULAR, DIGENIC; CMH; CMH1
Parent terms: is a familial hypertrophic cardiomyopathy
